Organism: Homo sapiens
Source: Harmonizome dataset Kinase Library Serine Threonine Kinome Atlas
Set type: kinase
Association: substrate-kinase associations from high-thorughput phosphoproteomics data
Measurement: protein phosphorylation by PSPA

Genes (100):
RAB23, C11orf52, QKI, PKP1, PRICKLE1, ARAP3, KHDRBS1, AHNAK, MICAL1, PPP2R5D, PPP2R5C, TNKS, UTP15, DAPP1, PYM1, FSCN1, BUB1B, STK3, STK4, SLC2A13, ALYREF, CCDC85C, HECTD1, LRCH2, PAK2,
WASHC2C, STRN3, FRMD4B, SCAMP4, VDAC3, VDAC2, VDAC1, DIP2A, DIP2B, DIP2C, CAPN1, TTC7A, DDX17, ARHGAP18, WASHC2A, FYB1, FCGR2A, SYK, PLEKHA5, PLEKHA7, CCDC124, STK26, SASH1, CASKIN2, PI4KA,
FCER1G, SHOC2, DOCK10, BAIAP2L1, RPL4, WDR44, DKC1, SPIRE1, SRCAP, PNP, BANK1, COL17A1, DENND1A, RICTOR, EVI2A, SORBS3, GSDME, SAMSN1, GABBR1, ADCY2, RASA1, CYTH2, RIF1, CHCHD3, RASGEF1A,
HSPB8, TLN2, SSH2, GOPC, FTSJ1, BORA, ATG4B, RAPH1, NEMF, MYO10, NES, MAP3K7, PFKFB2, CTTN, TRPM7, CGN, RIGI, PSEN1, MAP4K3, MAP4K2, CD226, PRDX1, FXYD1, TRAF3, LATS1

Gene set: MST2
serine/threonine kinase 3. This gene encodes a serine/threonine protein kinase activated by proapoptotic molecules indicating the encoded protein functions as a growth suppressor. Cleavage of the protein product by caspase removes the inhibitory C-terminal portion. The N-terminal portion is transported to the nucleus where it homodimerizes to form the active kinase which promotes the condensation of chromatin during apoptosis. Multiple transcript variants encoding different isoforms have been found for this gene. [provided by RefSeq, Jan 2012] (NCBI Entrez Gene Database, 6788)
